thiamine metabolic process
Mus musculus, Gene Ontology annotations

The chemical reactions and pathways involving thiamine (vitamin B1), a water soluble vitamin present in fresh vegetables and meats, especially liver.

Identifier: GO:0006772
Synonyms: thiamin metabolic process; thiamin metabolism; thiamine metabolism; vitamin B1 metabolic process; vitamin B1 metabolism
Parent terms: is a primary alcohol metabolic process; is a thiamine-containing compound metabolic process
Child terms with annotated genes: thiamine biosynthetic process (1)
Aspect: biological process
Evidence codes: IDA direct assay; IEA electronic annotation; IMP mutant phenotype

Genes annotated directly (3):
- Acp3 (acid phosphatase 3): involved in, IMP PMID:18940592
- Thtpa (thiamine triphosphatase): involved in, IEA
- Tpk1 (thiamine pyrophosphokinase): acts upstream of or within, IDA PMID:10567383 | involved in, IEA
